Set: PMC4177883-pone.0108051.s010.xlsx-miRNA Up mRNA down-Unnamed 3
Species: Homo sapiens
Database: Enrichr library Rummagene signatures
Study: PMC4177883
Set type: gene sets mined from supplementary tables of open-access papers
Resource: https://rummagene.com/

Labelled up (135):
- CDCA7 (cell division cycle associated 7)
- DNALI1 (dynein axonemal light intermediate chain 1)
- GLCCI1 (glucocorticoid induced 1)
- TOX (thymocyte selection associated high mobility group box)
- PRXL2B (peroxiredoxin like 2B)
- RBL1 (RB transcriptional corepressor like 1)
- TGFBR3 (transforming growth factor beta receptor 3)
- TMEM14A (transmembrane protein 14A)
- HMGCLL1 (3-hydroxy-3-methylglutaryl-CoA lyase like 1)
- PPFIA2 (PPFI scaffold protein A2)
- CAT (catalase)
- SLC66A3 (solute carrier family 66 member 3)
- CROT (carnitine O-octanoyltransferase)
- CKLF (chemokine like factor)
- SYNE2 (spectrin repeat containing nuclear envelope protein 2)
- SFRP1 (secreted frizzled related protein 1)
- TRIM6 (tripartite motif containing 6)
- PRIMA1 (proline rich membrane anchor 1)
- SEMA4D (semaphorin 4D)
- MRE11 (MRE11 double strand break repair nuclease)
- FANCI (FA complementation group I)
- TMOD2 (tropomodulin 2)
- CDC20 (cell division cycle 20)
- NME5 (NME/NM23 family member 5)
- BUB1B-PAK6 (BUB1B-PAK6 readthrough)
- TTYH2 (tweety family member 2)
- ADAMTS6 (ADAM metallopeptidase with thrombospondin type 1 motif 6)
- KIAA1217 (KIAA1217)
- SCN3A (sodium voltage-gated channel alpha subunit 3)
- XKR4 (XK related 4)
- DPYSL2 (dihydropyrimidinase like 2)
- KCTD12 (potassium channel tetramerization domain containing 12)
- UHRF1 (ubiquitin like with PHD and ring finger domains 1)
- SLC16A9 (solute carrier family 16 member 9)
- MCM2 (minichromosome maintenance complex component 2)
- RRM1 (ribonucleotide reductase catalytic subunit M1)
- CYB561 (cytochrome b561)
- PSIP1 (PC4 and SRSF1 interacting protein 1)
- TCEA3 (transcription elongation factor A3)
- DHFR (dihydrofolate reductase)
- MSH2 (mutS homolog 2)
- FANCG (FA complementation group G)
- GPR137C (G protein-coupled receptor 137C)
- PRIM1 (DNA primase subunit 1)
- PLEKHG1 (pleckstrin homology and RhoGEF domain containing G1)
- OPRK1 (opioid receptor kappa 1)
- RPS6KA5 (ribosomal protein S6 kinase A5)
- CCDC34 (coiled-coil domain containing 34)
- PRDM16 (PR/SET domain 16)
- MRAP2 (melanocortin 2 receptor accessory protein 2)
- PBX1 (PBX homeobox 1)
- YPEL1 (yippee like 1)
- ZFP36L1 (ZFP36 like 1 zinc finger CCCH-type)
- MCM10 (minichromosome maintenance 10 replication initiation factor)
- ADGRG2 (adhesion G protein-coupled receptor G2)
- PDK4 (pyruvate dehydrogenase kinase 4)
- CYP39A1 (cytochrome P450 family 39 subfamily A member 1)
- ZWINT (ZW10 interacting kinetochore protein)
- ODAM (odontogenic, ameloblast associated)
- CACNB2 (calcium voltage-gated channel auxiliary subunit beta 2)
- BMP2 (bone morphogenetic protein 2)
- HSD17B11 (hydroxysteroid 17-beta dehydrogenase 11)
- QDPR (quinoid dihydropteridine reductase)
- AKAP7 (A-kinase anchoring protein 7)
- PLXNC1 (plexin C1)
- CDKN2C (cyclin dependent kinase inhibitor 2C)
- ATAD2 (ATPase family AAA domain containing 2)
- DSCC1 (DNA replication and sister chromatid cohesion 1)
- FAS (Fas cell surface death receptor)
- NXPH2 (neurexophilin 2)
- TYMS (thymidylate synthetase)
- CCNE2 (cyclin E2)
- ELAVL2 (ELAV like RNA binding protein 2)
- FZD1 (frizzled class receptor 1)
- FERMT1 (FERM domain containing kindlin 1)
- TP53INP1 (tumor protein p53 inducible nuclear protein 1)
- PIR (pirin)
- SLC16A14 (solute carrier family 16 member 14)
- CADPS2 (calcium dependent secretion activator 2)
- BCL2L11 (BCL2 like 11)
- ABCA8 (ATP binding cassette subfamily A member 8)
- OIP5 (Opa interacting protein 5)
- PLPP3 (phospholipid phosphatase 3)
- MCM5 (minichromosome maintenance complex component 5)
- DTL (denticleless E3 ubiquitin protein ligase adapter)
- KIF11 (kinesin family member 11)
- FEN1 (flap structure-specific endonuclease 1)
- BRCA1 (BRCA1 DNA repair associated)
- REPS2 (RALBP1 associated Eps domain containing 2)
- CCNA2 (cyclin A2)
- CALN1 (calneuron 1)
- ABAT (4-aminobutyrate aminotransferase)
- CTSL (cathepsin L)
- SOX5 (SRY-box transcription factor 5)
- HEY2 (hes related family bHLH transcription factor with YRPW motif 2)
- DHFR2 (dihydrofolate reductase 2)
- IL17RB (interleukin 17 receptor B)
- RRM2 (ribonucleotide reductase regulatory subunit M2)
- EEF2K (eukaryotic elongation factor 2 kinase)
- MCM7 (minichromosome maintenance complex component 7)
- PAK6 (p21 (RAC1) activated kinase 6)
- ACOX2 (acyl-CoA oxidase 2)
- GMNN (geminin DNA replication inhibitor)
- IFIT1B (interferon induced protein with tetratricopeptide repeats 1B)
- GINS1 (GINS complex subunit 1)
- ERICH5 (glutamate rich 5)
- CA14 (carbonic anhydrase 14)
- CDC7 (cell division cycle 7)
- RFC5 (replication factor C subunit 5)
- ALDH5A1 (aldehyde dehydrogenase 5 family member A1)
- ASPM (assembly factor for spindle microtubules)
- NUP62CL (nucleoporin 62 C-terminal like)
- MCM3 (minichromosome maintenance complex component 3)
- CCNG2 (cyclin G2)
- MCM4 (minichromosome maintenance complex component 4)
- TRERF1 (transcriptional regulating factor 1)
- MCM6 (minichromosome maintenance complex component 6)
- GJA5 (gap junction protein alpha 5)
- NAALAD2 (N-acetylated alpha-linked acidic dipeptidase 2)
- CTSV (cathepsin V)
- IFIT1 (interferon induced protein with tetratricopeptide repeats 1)
- PCLAF (PCNA clamp associated factor)
- ZNF367 (zinc finger protein 367)
- TXNDC16 (thioredoxin domain containing 16)
- BRCA2 (BRCA2 DNA repair associated)
- RASSF5 (Ras association domain family member 5)
- DUT (deoxyuridine triphosphatase)
- EZH2 (enhancer of zeste 2 polycomb repressive complex 2 subunit)
- DNMT3B (DNA methyltransferase 3 beta)
- NFIA (nuclear factor I A)
- IFIH1 (interferon induced with helicase C domain 1)
- PLSCR4 (phospholipid scramblase 4)
- TTLL1 (TTL family tubulin polyglutamylase complex subunit L1)
- PCNA (proliferating cell nuclear antigen)
- SLC44A1 (solute carrier family 44 member 1)
